Organism: Danio rerio
Source: Alliance of Genome Resources disease annotations
Evidence codes: IEA electronic annotation

Associated genes (1):
- slc26a2 (solute carrier family 26 member 2): implicated via orthology, IEA based on SLC26A2 (Hsa)

Disease: spondylolysis
A bone structure disease that involves a defect located in lumbar vertebral column.
Identifier: DOID:2300
Synonyms: Spondylolyses
Parent terms: is a bone structure disease; is a spondylosis
